GO term: ameloblast differentiation
Species: Sus scrofa
Database: Gene Ontology annotations
Description: The process in which a relatively unspecialized cell acquires specialized features of an ameloblast, a cylindrical epithelial cell in the innermost layer of the enamel organ.
Identifier: GO:0036305
Parent terms: is a columnar/cuboidal epithelial cell differentiation
Aspect: biological process
Evidence codes: IBA biological aspect of ancestor; IEA electronic annotation

Genes annotated directly (4):
- ASCL5 (achaete-scute family bHLH transcription factor 5): involved in, IEA
- ENAM (enamelin): involved in, IBA
- NTF4 (neurotrophin 4): involved in, IEA
- PKP1 (plakophilin 1): involved in, IEA
